protein catabolic process, modulating synaptic transmission
Rattus norvegicus, Gene Ontology annotations

Any protein degradation process, occurring at a presynapse, that regulates synaptic transmission.

Identifier: GO:0099546
Parent terms: is a protein catabolic process at synapse
Regulates: regulates chemical synaptic transmission
Aspect: biological process
Evidence codes: IDA direct assay; IMP mutant phenotype

Genes annotated directly (1):
- Rnf216 (ring finger protein 216): involved in, IDA (occurs in glutamatergic synapse; occurs in hippocampal formation) PMID:24945773; IMP (occurs in glutamatergic synapse; occurs in hippocampal formation) PMID:24945773
